resistance to carbendazim
Schizosaccharomyces pombe, PomBase single-locus phenotype annotations

An increased chemical resistance phenotype observed in the vegetative growth phase of the life cycle in which cells grow in the presence of a higher concentration of the tubulin poison carbendazim (mecarzole; MBC) than normal.

Identifier: FYPO:0004025
Synonyms: resistance to carbendazim during vegetative growth; resistance to MBC; resistance to methyl benzimidazole-2-yl-carbamate; resistance to methylbenzylcarbamylate; resistant to carbendazim
Parent terms: is a increased resistance to chemical during vegetative growth

Genes whose perturbation gives this phenotype (21):
- aat1 (amino acid permease): aat1delta (deletion, cell growth assay) PMID:15797925
- amo1 (nuclear rim protein Amo1): amo1delta (deletion, cell growth assay) PMID:15797925
- asp1 (inositol hexakisphosphate kinase/inositol pyrophosphate synthase): asp1-H397A (amino_acid_mutation, Not assayed or wild type, cell growth assay) PMID:25254656
- coa2 (cytochrome C oxidase assembly factor Coa2): coa2delta (deletion, cell growth assay) PMID:25552606
- crm1 (karyopherin/importin beta family nuclear export signal receptor Crm1): mts10-1 (unknown, Not assayed or wild type, cell growth assay) PMID:23209828
- isp3 (protein isp3): isp3delta (deletion, cell growth assay) PMID:15797925
- mts4 (proteasome regulatory particle base subunit RPN1): mts4-1 (unknown, Not assayed or wild type, cell growth assay) PMID:23209828
- mug70 (protein mug70): mug70delta (deletion, cell growth assay) PMID:15797925
- nda3 (beta-1 tubulin): ben1- (unknown, Not assayed or wild type, cell growth assay) PMID:6887245; nda3-TB101 (amino_acid_mutation, Not assayed or wild type, cell growth assay) PMID:33925026
- pre3 (proteasome core particle subunit beta 1 Pre3): mts8-1 (disruption, Not assayed or wild type, cell growth assay) PMID:23209828
- pre4 (proteasome core particle subunit beta 7): mts9-1 (unknown, Not assayed or wild type, cell growth assay) PMID:23209828
- pre6 (proteasome core particle subunit alpha 4): mts7-1 (unknown, Not assayed or wild type, cell growth assay) PMID:23209828
- pup1 (proteasome core particle subunit beta 2): mts6-1 (unknown, Not assayed or wild type, cell growth assay) PMID:23209828
- rhp6 (ubiquitin-conjugating enzyme E2 2): rhp6delta (deletion, cell growth assay) PMID:23209828
- rpn11 (proteasome regulatory particle lid subunit RPN11): mts5-1 (unknown, Not assayed or wild type, cell growth assay) PMID:23209828
- rpn12 (proteasome regulatory particle lid subunit RPN12): mts3-1 (unknown, Not assayed or wild type, cell growth assay) PMID:23209828
- rpn9 (19S proteasome regulatory subunit Rpn9): mts1-1 (unknown, Not assayed or wild type, cell growth assay) PMID:23209828
- rpt2 (proteasome regulatory particle base subunit RPT2): mts2-1 (unknown, Not assayed or wild type, cell growth assay) PMID:8247131; mts2-1 (unknown, Not assayed or wild type, cell growth assay) PMID:23209828
- SPOM_SPBC887.17 (transmembrane transporter): SPBC887.17delta (deletion, cell growth assay) PMID:15797925
- SPOM_SPBP4H10.07 (ubiquitin-protein ligase E3): SPBP4H10.07delta (deletion, cell growth assay) PMID:15797925
- ubr1 (N-end-recognizing protein, UBR ubiquitin-protein ligase E3 Ubr1): ubr1delta (deletion, cell growth assay) PMID:23209828
